Patella vulgata: curated Gene Ontology annotations
Source: UniProt-GOA
Evidence codes: ISS sequence or structural similarity

GTPase activity (molecular function, GO:0003924)
- TUB2 (Tubulin alpha-2/alpha-4 chain): enables, ISS
